Organism: Homo sapiens
Source: miEAA, miRWalk Pathways mature

microRNAs (42):
hsa-let-7a-5p hsa-let-7b-5p hsa-let-7e-5p hsa-miR-1-3p hsa-miR-103a-3p hsa-miR-106b-5p hsa-miR-124-3p hsa-miR-125b-5p hsa-miR-1301-3p hsa-miR-142-3p hsa-miR-155-5p hsa-miR-16-5p hsa-miR-17-3p hsa-miR-186-3p hsa-miR-18a-3p hsa-miR-192-5p hsa-miR-193b-3p hsa-miR-197-3p hsa-miR-19b-3p hsa-miR-215-5p hsa-miR-23a-3p hsa-miR-23b-3p hsa-miR-25-3p hsa-miR-26b-5p hsa-miR-27b-3p
hsa-miR-28-5p hsa-miR-29a-3p hsa-miR-29b-3p hsa-miR-30b-5p hsa-miR-30c-5p hsa-miR-324-3p hsa-miR-326 hsa-miR-335-5p hsa-miR-33b-5p hsa-miR-34a-5p hsa-miR-361-5p hsa-miR-378a-5p hsa-miR-615-3p hsa-miR-760 hsa-miR-92a-3p hsa-miR-93-5p hsa-miR-98-5p

microRNA set: hsa00983 Drug metabolism other enzymes
